# transverse nerve

Organism: Drosophila melanogaster
Source: FlyBase phenotype annotations (phenotypic class, or the anatomical structure affected)

Genes whose perturbation gives this phenotype (2):
- tin (tinman): tin<346> PMID:7925017; tin<45> PMID:7925017; tin<EC40> PMID:7925017
- btn (buttonless): btn<r3> PMID:7821224
